negative regulation of BMP signaling pathway (GO:0030514)
Drosophila melanogaster, FlyEnrichr library GO Biological Process GeneRIF Predicted zscore

Set type: genes predicted for the term from their co-expression with genes already linked to it

Genes (52):
- 18w (18 wheeler)
- aPKC (atypical protein kinase C)
- bou (boudin)
- ci (cubitus interruptus)
- crb (crumbs)
- CtBP (C-terminal Binding Protein)
- Dcp-1 (Death caspase-1)
- Delta (delta)
- Dlish (Dachs ligand with SH3s)
- dlp (dally-like)
- Doc1 (Dorsocross1)
- Doc2 (Dorsocross2)
- dpp (decapentaplegic)
- drl (derailed)
- ed (echinoid)
- Egfr (Epidermal growth factor receptor)
- en (engrailed)
- Eph (Eph receptor tyrosine kinase)
- Ephrin (ephrin)
- exd (extradenticle)
- fj (four-jointed)
- fz (frizzled)
- fz2 (frizzled 2)
- Gli (Gliotactin)
- grh (grainy head)
- heph (hephaestus)
- Inx2 (Innexin 2)
- Inx3 (Innexin 3)
- jing (jing)
- Lac (Lachesin)
- mav (maverick)
- MED24 (Mediator complex subunit 24)
- noc (no ocelli)
- numb (numb)
- ogre (optic ganglion reduced)
- PlexB (Plexin B)
- Rtnl1 (Reticulon-like1)
- salm (spalt major)
- shg (shotgun)
- sinu (sinuous)
- sn (singed)
- Su(H) (Suppressor of Hairless)
- Sxl (Sex lethal)
- tkv (thickveins)
- tld (tolloid)
- Traf6 (TNF-receptor-associated factor 6)
- trn (tartan)
- uif (uninflatable)
- Utx (Utx histone demethylase)
- vari (varicose)
- wg (wingless)
- wnd (wallenda)
